Organism: Homo sapiens
Source: Harmonizome dataset DisGeNET Gene-Disease Associations
Set type: disease
Association: gene-disease associations curated from genetic association studies
Measurement: genetic association by data aggregation from genome-wide association and other genetic association studies

Genes (38):
ABL1, ACVR2B, ANKS6, AP1B1, BICC1, CC2D2A, CCDC39, CDK13, CEP290, CERS1, CFC1, CFC1B, CIROZ, CPLANE2, DEMA1, DNAAF3, DNAH11, DNAH5, DNAI1, DRC1, FOXH1, GATA5, GDF1, IFT74, MAML3,
MEGF8, MMP21, NR2F2, ODAD2, PCSK5, PRKD1, RFX3, SLIT2, TAB2, TBC1D32, TMEM67, WDR62, ZIC3

Gene set: Congenital Heart Defects
Link: https://www.disgenet.org/browser/0/1/0/C3151221
